# ADNP2

Organism: Homo sapiens
Source: miEAA, miRTarBase mature

microRNAs (12):
- hsa-miR-1224-5p
- hsa-miR-1305
- hsa-miR-141-3p
- hsa-miR-197-3p
- hsa-miR-200a-3p
- hsa-miR-224-5p
- hsa-miR-377-5p
- hsa-miR-4751
- hsa-miR-5004-5p
- hsa-miR-6086
- hsa-miR-655-5p
- hsa-miR-96-5p
